abnormal circulating mineralocorticoid level
Mus musculus (genes given as human orthologs), Harmonizome dataset MPO Gene-Phenotype Associations

aberrant blood concentration of corticosteroids that influence water and electrolyte metabolism and balance (Mammalian Phenotype Ontology, MP_0003372)

Link: http://www.informatics.jax.org/searches/Phat.cgi?id=MP:0003372
Set type: phenotype
Association: gene-phenotype associations from phenotyping studies of knockout mice
Measurement: association by various assays depending on phenotype

Genes (31):
- VAV3 (vav guanine nucleotide exchange factor 3)
- SLC9A3 (solute carrier family 9 member A3)
- KCNE3 (potassium voltage-gated channel subfamily E regulatory subunit 3)
- PCMT1 (protein-L-isoaspartate (D-aspartate) O-methyltransferase)
- STK39 (serine/threonine kinase 39)
- BSND (barttin CLCNK type accessory subunit beta)
- POMC (proopiomelanocortin)
- NEDD4L (NEDD4 like E3 ubiquitin protein ligase)
- NPR1 (natriuretic peptide receptor 1)
- CYP11B1 (cytochrome P450 family 11 subfamily B member 1)
- SCNN1B (sodium channel epithelial 1 subunit beta)
- LOC102723475 (potassium voltage-gated channel subfamily E regulatory subunit 1B)
- KCNK3 (potassium two pore domain channel subfamily K member 3)
- DKK3 (dickkopf Wnt signaling pathway inhibitor 3)
- CLDN7 (claudin 7)
- CYP11A1 (cytochrome P450 family 11 subfamily A member 1)
- NR3C2 (nuclear receptor subfamily 3 group C member 2)
- TGFB1 (transforming growth factor beta 1)
- AGT (angiotensinogen)
- HSD11B2 (hydroxysteroid 11-beta dehydrogenase 2)
- SLC5A2 (solute carrier family 5 member 2)
- SLC4A5 (solute carrier family 4 member 5)
- SLC4A4 (solute carrier family 4 member 4)
- REN (renin)
- SLC26A3 (solute carrier family 26 member 3)
- NR3C1 (nuclear receptor subfamily 3 group C member 1)
- VAV2 (vav guanine nucleotide exchange factor 2)
- MC2R (melanocortin 2 receptor)
- SGK1 (serum/glucocorticoid regulated kinase 1)
- WNK4 (WNK lysine deficient protein kinase 4)
- STAR (steroidogenic acute regulatory protein)
